trimethylamine monooxygenase activity
Rattus norvegicus, Gene Ontology annotations

Catalysis of the reaction: N,N,N-trimethylamine + NADPH + H+ + O2 = N,N,N-trimethylamine N-oxide + NADP+ + H2O.

Identifier: GO:0034899
Parent terms: is a oxidoreductase activity, acting on paired donors, with incorporation or reduction of molecular oxygen, NAD(P)H as one donor, and incorporation of one atom of oxygen
Aspect: molecular function
Evidence codes: IDA direct assay; IEA electronic annotation; ISO sequence orthology; ISS sequence or structural similarity

Genes annotated directly (4):
- Fmo3 (flavin containing dimethylaniline monoxygenase 3): enables, IEA; ISS; ISO
- Fmol (flavin containing dimethylaniline monoxygenase like): enables, IEA
- Fmo13 (flavin-containing monooxygenase 13): enables, IEA
- Fmo1 (flavin containing dimethylaniline monoxygenase 1): enables, IDA PMID:8504165; IEA
